Signature: Leukemia_Wilson06_50genes_DifferentialClusterD
Species: Homo sapiens
Database: GeneSigDB
Description: Table S2.4. Genes with differential expression patterns between VxInsight cluster D and the rest of the cases
Tissue: Leukemia
Study organism: Human
Platform: affy_HG-U95Av2
Source paper: PMID 16597596, TableS2-41

Genes (47):
GATD3, DNAJC9, DKC1, TSC22D2, CHEK2, CCT7, COMT, POLR2H, ILF3, STMN1, FARSA, PARP1, ACYP1, FAM216A, SAMM50, SLC5A6, APEX1, GART, ZMYND11, ODC1, ATIC, NASP, HOXA10, RRP1B, MIPEP,
PCNA, MCM2, SNU13, DHODH, PMVK, CDK4, NME1, SCAMP3, RBM14, POP1, MCM3, HNRNPAB, EXOSC8, MTHFD1, CCT3, RAN, NME1-NME2, HPGDS, PSMB5, RPP40, POLR2F, UNG
